Regulator (lncRNA or gene): LINC00858 (long independently transcribed non-coding RNA 858)
Species: Homo sapiens
Database: LncTarD

Positively regulated targets (6):
- CDK14 (cyclin dependent kinase 14): Osteosarcoma, ceRNA(miR-139), tumorigenesis(+); PMID 29944887
- MMP2 (matrix metallopeptidase 2): Lung cancer, ceRNA(miR-3182), cell proliferation(+);cell invasion(+);epithelial to mesenchymal transition(+); PMID 31131637
- RAD18 (RAD18 E3 ubiquitin protein ligase): Ovarian cancer, ceRNA(miR-134-5p), cell proliferation(+);cell motility(+);epithelial to mesenchymal transition(+);apoptosis process(-); PMID 32875345
- SMAD7 (SMAD family member 7): Colorectal cancer, ceRNA(miR-25-3p), cancer progression(+); PMID 32323793
- TRIM44 (TRIM family member 44): Ovarian cancer, ceRNA(miR-134-5p), cancer progression(+); PMID 34423728
- YWHAZ (tyrosine 3-monooxygenase/tryptophan 5-monooxygenase activation protein zeta): Colorectal cancer, ceRNA(miR-22-3p), cell proliferation(+);cell invasion(+);cell migration(+);apoptosis process(-);WNT/beta-catenin signaling pathway(+); PMID 30931636

Negatively regulated targets (3):
- MIR3182 (microRNA 3182): Lung cancer, sponge, cell proliferation(+);cell invasion(+);epithelial to mesenchymal transition(+); PMID 31131637
- MIR422A (microRNA 422a): Lung cancer, sponse, cell proliferation;cell invasion;cell metastasis;apoptosis process; PMID 30417217
- RABL3 (RAB, member of RAS oncogene family like 3): Hepatocellular carcinoma, sponge, cell proliferation(+);cell invasion(+); PMID 33015775

Targets reported both ways (1):
- WNK2 (WNK lysine deficient protein kinase 2): Colon cancer, DNA methylation, apoptosis process(-);senescence(-);cell autophagy(-);tumor growth(+); Colon cancer, cell proliferation(+);cell invasion(+);cell migration(+);angiogenesis(+);tumor growth(+); PMID 32768499, 31884577

Targets, other relation (1):
- HNF1A (HNF1 homeobox A): Colon cancer, interact with protein, cell proliferation(+);cell invasion(+);cell migration(+);angiogenesis(+);tumor growth(+); PMID 31884577
